Organism: Homo sapiens
Source: ChEA3 tissue library, osteoblast
Content: genes co-expressed with the factor in samples of this tissue

Co-expressed genes (300):
ACTR3C, ODAD1, MORN1, DNM1P51, HMGB1P23, EML2, CIAO2AP1, PLEKHA5, ZBTB3, RP11-384L8.2, ZSWIM1, RP11-467I20.4, ELOA3P, NXNL2, RGPD5, ACSF3, RP11-1J11.1, ABCA9, H2BC15, H2BC6, RP11-252A24.2, SLC1A6, RP11-320P11.1, DIP2C-AS1, GOLGA2P5,
EFCAB12, PCDHGB8P, RP11-98J23.1, SMIM5, RP11-974F13.5, CCL16, ADAM32, CEP295NL, ZNF385C, RP11-9J18.1, CCDC142, CTB-159G17.4, CSPG4P10, ERVW-1, RP1-102G20.4, PTPRS, AC005086.3, AP3B2, CTD-2017C7.3, MEGF11, PLCG2, PPEF2, AC007327.6, RP11-386I23.1, ARHGAP15,
STON2, KATNBL1P2, NDUFB9P1, MAGI2, ZNF442, MTRNR2L8, GPR137C, RETREG3, H1-5, SLC25A47P1, RP11-176H8.1, CD6, ARHGEF28, RP1-34B20.21, ANKRD30BL, RAB37, RP1-27C22.1, RP11-154D3.1, ELOBP4, AMFR, RIMBP3C, H2AC15, CFAP69, RP4-777G9.1, HLA-Z,
RP11-410C4.2, EVC2, TMEM236, HSBP1P1, SPECC1, MTRNR2L10, H4C4, ADH4, CTD-2008O4.1, RP11-277I20.2, RP11-3K24.3, TAS2R9, PRR13P1, H4C5, AC004945.1, AC003989.4, RPS2P44, C19orf67, H1-4, RTL1, CHCHD4P5, SFT2D2, SERPINA10, NFU1P2, TRAPPC2P2,
DIPK2B, LGR6, INSL6, LHFPL5, H2BC4, ZNF460, MTRNR2L1, H2AC19, TNRC6B, RP11-455G16.1, SNRPGP18, H4C16, ERVFRD-1, RLIMP1, POU5F2, RP11-680G24.4, PLLP, KCNJ13, AC016549.1, RP11-666A8.11, H2AC7, OMG, ASPA, RPS3AP42, AP000857.2,
H2AC21, TRIM17, RP11-21M7.2, RP11-5N19.3, RPL36AP48, OR3D1P, H4C2, RPS26P5, AC083875.2, ILF2P1, FMO3, RP11-193I22.2, RP11-307N16.6, DNAH7, H2AC20, RP11-201O14.1, EIF4E2P1, NRSN1, GPR22, MARK2P8, RP11-19G24.2, RP13-461N9.2, RP11-81B10.2, RP11-226E21.4, C10orf53,
MRPS21P7, RELL1, SLC35E2A, RPL3P6, RP11-420B22.2, RP11-8L18.3, RP11-1023L17.2, ZNF490, RP11-452D2.2, H2AC4, USP54, AL358113.1, DELEC1, RPS16P5, ZNF8, H3C15, H3C14, OFD1P17, NOL9, RP11-532F6.2, RP11-170N16.2, ANKRD36BP2, AC093084.1, TMEM14EP, RP11-482L11.1,
SLC25A39P1, GUSBP2, H2BC21, LARP4P, RP11-272L13.4, SLC26A1, TRAJ5, H2BC3, ONECUT3, CTB-20D2.1, MTND4P32, PRR4, SNX2P2, RPL31P20, UBE2FP2, OTUD6A, RAF1P1, ZNF587P1, TNPO1P1, AC084290.2, AC074375.1, TAS1R3, RPL12P20, PCNAP1, RPL17P17,
ZFAT, POU5F1P5, DNM1P47, RP11-673D15.7, IPO8P1, RP3-453I5.2, CTD-2554C21.2, H2BC13, RP11-272L13.2, BMS1P22, IRGQ, H3C10, RP11-162A12.3, MRPL37P1, NEK10, PEX26, SZT2, MTRNR2L13, H4C6, SLC35F6, APOBEC4, DDX18P5, H4C3, ITGB8, FBXO15,
GPR18, RP11-687F6.4, LETM1, SPATA31G1, TRMT44, KLHL24, POMK, FAM204CP, B4GALNT2, SALL4, RP11-397P13.6, ZNF557, DAOA, AP000769.1, PLA2G10, PHB1P2, HLA-DPB2, SMG1P1, SEPTIN7P6, MTRNR2L6, RP11-384B12.2, OR52D1, RP11-124L9.2, ZNF415P1, EFCAB3,
RNF213, H2AC17, AIMP1P1, H2BC10, RSU1P3, TOR1AIP2, RP11-182I10.2, KRT18P31, PATE4, RP11-393I2.2, LINGO3, H2BC7, COX6CP15, RP11-454F8.2, SAMD11P1, ZFYVE26, SLC60A2, NIP7P3, SMG1P3, KRT18P12, UHRF2P1, DNAJC19P8, AC005042.2, ANAPC10P1, RP11-795J1.2,
SUMO2P14, RP5-979D14.1, RP11-2J18.1, CSPG4P11, EYS, CTD-2146O16.1, H2AC14, RP11-475E11.2, B3GAT1, AC004076.9, ACSM5, FGF13, PPP1R17, RP11-631M6.3, PDXK, RP4-728D4.3, AC008072.1, LONRF2P1, CSMD3, AC007790.4, FAM133CP, ABCA6, CTD-2381F24.1, CDHR5, OTUD4P1

Transcription factor: ZNF500 (zinc finger protein 500)
